vegetative growth: increased rate
Candida albicans SC5314, Candida Genome Database phenotype annotations

Growth under standard culture conditions (liquid or solid media).

Genes whose perturbation gives this phenotype (4):
- YVH1 (tyrosine protein phosphatase): overexpression, heterozygous diploid, classical genetics, faster than wild-type growth rate (yeast-form or hyphal) PMID:16000712
- CYC1 (cytochrome c isoform 1): repressible, heterozygous diploid, classical genetics, increased growth in physiologically relevant carbon sources, e.g. acetate, citrate, and GlcNAc, and  PMID:37980562
- CTM1 (cytochrome c lysine N-methyltransferase): null, homozygous diploid, classical genetics, in physiologically relevant carbon sources, e.g. acetate, citrate, and GlcNAc, and in the YCB-BSA me PMID:37980562
- TUP1 (chromatin-silencing transcriptional regulator): null, homozygous diploid, classical genetics, glycerol carbon source PMID:9204892
